microRNA set: mitochondria-associated endoplasmic reticulum membrane (GO:0044233)
Species: Homo sapiens
Database: miEAA, GO Annotations indirect mature

microRNAs (610):
hsa-let-7a-5p, hsa-let-7b-5p, hsa-let-7c-5p, hsa-let-7d-5p, hsa-let-7e-5p, hsa-let-7f-5p, hsa-let-7g-5p, hsa-let-7i-5p, hsa-miR-103a-3p, hsa-miR-106a-3p, hsa-miR-106a-5p, hsa-miR-106b-5p, hsa-miR-107, hsa-miR-1193, hsa-miR-1199-5p, hsa-miR-1205, hsa-miR-1207-5p, hsa-miR-122-5p, hsa-miR-1224-3p, hsa-miR-1225-3p, hsa-miR-1227-3p, hsa-miR-1228-3p, hsa-miR-1229-3p, hsa-miR-122b-3p, hsa-miR-1233-3p,
hsa-miR-1233-5p, hsa-miR-1236-5p, hsa-miR-1238-5p, hsa-miR-124-3p, hsa-miR-1245b-3p, hsa-miR-1249-5p, hsa-miR-1252-5p, hsa-miR-1253, hsa-miR-125b-5p, hsa-miR-1260a, hsa-miR-1260b, hsa-miR-1265, hsa-miR-1268a, hsa-miR-1268b, hsa-miR-1270, hsa-miR-1271-3p, hsa-miR-1273h-5p, hsa-miR-1277-5p, hsa-miR-128-3p, hsa-miR-1283, hsa-miR-1285-5p, hsa-miR-1287-5p, hsa-miR-1288-5p, hsa-miR-129-5p, hsa-miR-1290,
hsa-miR-1298-5p, hsa-miR-1299, hsa-miR-1301-5p, hsa-miR-1304-5p, hsa-miR-1305, hsa-miR-1306-3p, hsa-miR-130a-3p, hsa-miR-130b-3p, hsa-miR-132-3p, hsa-miR-136-3p, hsa-miR-138-2-3p, hsa-miR-139-5p, hsa-miR-142-3p, hsa-miR-144-3p, hsa-miR-148b-3p, hsa-miR-149-3p, hsa-miR-150-5p, hsa-miR-151a-5p, hsa-miR-153-5p, hsa-miR-155-5p, hsa-miR-15a-5p, hsa-miR-15b-5p, hsa-miR-16-1-3p, hsa-miR-16-5p, hsa-miR-17-5p,
hsa-miR-181a-5p, hsa-miR-181b-5p, hsa-miR-181c-3p, hsa-miR-181c-5p, hsa-miR-181d-5p, hsa-miR-1827, hsa-miR-185-5p, hsa-miR-186-5p, hsa-miR-187-5p, hsa-miR-18a-5p, hsa-miR-18b-5p, hsa-miR-1908-5p, hsa-miR-1909-3p, hsa-miR-190a-3p, hsa-miR-1910-3p, hsa-miR-1913, hsa-miR-1915-5p, hsa-miR-192-5p, hsa-miR-193a-3p, hsa-miR-193b-3p, hsa-miR-195-5p, hsa-miR-196a-5p, hsa-miR-19a-3p, hsa-miR-19b-3p, hsa-miR-200b-3p,
hsa-miR-200c-3p, hsa-miR-202-3p, hsa-miR-205-5p, hsa-miR-20a-5p, hsa-miR-20b-5p, hsa-miR-21-3p, hsa-miR-21-5p, hsa-miR-210-5p, hsa-miR-2116-3p, hsa-miR-212-3p, hsa-miR-215-5p, hsa-miR-216a-3p, hsa-miR-218-5p, hsa-miR-219b-5p, hsa-miR-221-3p, hsa-miR-221-5p, hsa-miR-222-3p, hsa-miR-223-3p, hsa-miR-224-5p, hsa-miR-2392, hsa-miR-24-3p, hsa-miR-25-3p, hsa-miR-25-5p, hsa-miR-26a-1-3p, hsa-miR-26b-5p,
hsa-miR-296-3p, hsa-miR-299-3p, hsa-miR-29a-3p, hsa-miR-301a-3p, hsa-miR-301b-3p, hsa-miR-302f, hsa-miR-3064-3p, hsa-miR-30a-5p, hsa-miR-30b-3p, hsa-miR-30b-5p, hsa-miR-30c-1-3p, hsa-miR-30c-2-3p, hsa-miR-30c-5p, hsa-miR-30d-5p, hsa-miR-30e-5p, hsa-miR-3120-3p, hsa-miR-3122, hsa-miR-3124-3p, hsa-miR-3125, hsa-miR-3135b, hsa-miR-3136-3p, hsa-miR-3156-5p, hsa-miR-3160-5p, hsa-miR-3161, hsa-miR-3163,
hsa-miR-3165, hsa-miR-3167, hsa-miR-3174, hsa-miR-3176, hsa-miR-3183, hsa-miR-3185, hsa-miR-3187-3p, hsa-miR-3190-3p, hsa-miR-3190-5p, hsa-miR-3192-5p, hsa-miR-32-5p, hsa-miR-3202, hsa-miR-320a-3p, hsa-miR-323a-3p, hsa-miR-324-3p, hsa-miR-328-3p, hsa-miR-331-3p, hsa-miR-335-5p, hsa-miR-339-5p, hsa-miR-33a-3p, hsa-miR-33a-5p, hsa-miR-33b-5p, hsa-miR-342-3p, hsa-miR-346, hsa-miR-34a-5p,
hsa-miR-34b-3p, hsa-miR-3605-5p, hsa-miR-3606-5p, hsa-miR-3610, hsa-miR-3612, hsa-miR-3613-3p, hsa-miR-3614-5p, hsa-miR-3616-5p, hsa-miR-3617-5p, hsa-miR-3618, hsa-miR-3622b-5p, hsa-miR-363-3p, hsa-miR-3658, hsa-miR-3661, hsa-miR-3662, hsa-miR-3663-5p, hsa-miR-3665, hsa-miR-3666, hsa-miR-367-3p, hsa-miR-3672, hsa-miR-3675-3p, hsa-miR-3680-3p, hsa-miR-3681-3p, hsa-miR-3689a-3p, hsa-miR-3689b-3p,
hsa-miR-3689c, hsa-miR-3689d, hsa-miR-369-3p, hsa-miR-370-3p, hsa-miR-374a-5p, hsa-miR-374b-5p, hsa-miR-374c-5p, hsa-miR-375-3p, hsa-miR-377-5p, hsa-miR-378a-3p, hsa-miR-3908, hsa-miR-3910, hsa-miR-3913-5p, hsa-miR-3914, hsa-miR-3916, hsa-miR-3919, hsa-miR-3922-3p, hsa-miR-3926, hsa-miR-3929, hsa-miR-3938, hsa-miR-3940-3p, hsa-miR-3942-5p, hsa-miR-3945, hsa-miR-3977, hsa-miR-410-3p,
hsa-miR-424-5p, hsa-miR-425-5p, hsa-miR-4253, hsa-miR-4261, hsa-miR-4272, hsa-miR-4273, hsa-miR-4275, hsa-miR-4279, hsa-miR-429, hsa-miR-4293, hsa-miR-4295, hsa-miR-4303, hsa-miR-4306, hsa-miR-4307, hsa-miR-431-5p, hsa-miR-4310, hsa-miR-4313, hsa-miR-4316, hsa-miR-4325, hsa-miR-4326, hsa-miR-4327, hsa-miR-4328, hsa-miR-4424, hsa-miR-4432, hsa-miR-4433a-3p,
hsa-miR-4433a-5p, hsa-miR-4433b-5p, hsa-miR-4434, hsa-miR-4435, hsa-miR-4436a, hsa-miR-4437, hsa-miR-4450, hsa-miR-4453, hsa-miR-4458, hsa-miR-4477a, hsa-miR-4478, hsa-miR-448, hsa-miR-4481, hsa-miR-4482-3p, hsa-miR-4490, hsa-miR-4491, hsa-miR-4493, hsa-miR-4496, hsa-miR-449b-3p, hsa-miR-4500, hsa-miR-450a-1-3p, hsa-miR-450b-5p, hsa-miR-4514, hsa-miR-4516, hsa-miR-4520-2-3p,
hsa-miR-4523, hsa-miR-4524a-5p, hsa-miR-4524b-5p, hsa-miR-4529-3p, hsa-miR-4529-5p, hsa-miR-4531, hsa-miR-4533, hsa-miR-4535, hsa-miR-4537, hsa-miR-4538, hsa-miR-454-3p, hsa-miR-455-3p, hsa-miR-4633-3p, hsa-miR-4635, hsa-miR-4640-5p, hsa-miR-4644, hsa-miR-4646-3p, hsa-miR-4648, hsa-miR-4654, hsa-miR-4657, hsa-miR-4663, hsa-miR-4670-3p, hsa-miR-4680-5p, hsa-miR-4683, hsa-miR-4684-5p,
hsa-miR-4685-5p, hsa-miR-4692, hsa-miR-4695-5p, hsa-miR-4697-3p, hsa-miR-4701-5p, hsa-miR-4703-5p, hsa-miR-4710, hsa-miR-4713-5p, hsa-miR-4721, hsa-miR-4723-3p, hsa-miR-4726-5p, hsa-miR-4728-5p, hsa-miR-4731-5p, hsa-miR-4733-5p, hsa-miR-4735-3p, hsa-miR-4736, hsa-miR-4738-3p, hsa-miR-4742-5p, hsa-miR-4745-5p, hsa-miR-4747-5p, hsa-miR-4755-3p, hsa-miR-4756-3p, hsa-miR-4757-5p, hsa-miR-4758-5p, hsa-miR-4763-3p,
hsa-miR-4764-5p, hsa-miR-4765, hsa-miR-4766-3p, hsa-miR-4768-3p, hsa-miR-4769-5p, hsa-miR-4776-5p, hsa-miR-4779, hsa-miR-4782-5p, hsa-miR-4786-3p, hsa-miR-4786-5p, hsa-miR-4789-3p, hsa-miR-4795-5p, hsa-miR-4797-5p, hsa-miR-484, hsa-miR-485-5p, hsa-miR-490-3p, hsa-miR-492, hsa-miR-497-5p, hsa-miR-5000-3p, hsa-miR-5003-3p, hsa-miR-5007-5p, hsa-miR-5008-5p, hsa-miR-5011-5p, hsa-miR-502-5p, hsa-miR-503-5p,
hsa-miR-505-3p, hsa-miR-506-5p, hsa-miR-507, hsa-miR-508-3p, hsa-miR-5088-5p, hsa-miR-5089-5p, hsa-miR-5093, hsa-miR-512-3p, hsa-miR-514a-3p, hsa-miR-514b-3p, hsa-miR-515-5p, hsa-miR-516b-5p, hsa-miR-5186, hsa-miR-518a-5p, hsa-miR-5192, hsa-miR-5196-5p, hsa-miR-5197-3p, hsa-miR-5197-5p, hsa-miR-519a-3p, hsa-miR-519b-3p, hsa-miR-519c-3p, hsa-miR-519d-3p, hsa-miR-519d-5p, hsa-miR-519e-5p, hsa-miR-526b-3p,
hsa-miR-526b-5p, hsa-miR-527, hsa-miR-532-3p, hsa-miR-539-3p, hsa-miR-539-5p, hsa-miR-545-3p, hsa-miR-548a-5p, hsa-miR-548ab, hsa-miR-548ac, hsa-miR-548ad-5p, hsa-miR-548ae-3p, hsa-miR-548ae-5p, hsa-miR-548ah-3p, hsa-miR-548aj-3p, hsa-miR-548ak, hsa-miR-548am-3p, hsa-miR-548am-5p, hsa-miR-548an, hsa-miR-548ao-5p, hsa-miR-548ap-5p, hsa-miR-548aq-3p, hsa-miR-548aq-5p, hsa-miR-548ar-5p, hsa-miR-548as-5p, hsa-miR-548at-3p,
hsa-miR-548au-5p, hsa-miR-548av-5p, hsa-miR-548ax, hsa-miR-548ay-3p, hsa-miR-548ay-5p, hsa-miR-548az-5p, hsa-miR-548b-5p, hsa-miR-548bb-3p, hsa-miR-548bb-5p, hsa-miR-548c-3p, hsa-miR-548c-5p, hsa-miR-548d-3p, hsa-miR-548d-5p, hsa-miR-548h-3p, hsa-miR-548h-5p, hsa-miR-548i, hsa-miR-548j-3p, hsa-miR-548j-5p, hsa-miR-548k, hsa-miR-548l, hsa-miR-548o-5p, hsa-miR-548p, hsa-miR-548s, hsa-miR-548t-5p, hsa-miR-548w,
hsa-miR-548x-3p, hsa-miR-548y, hsa-miR-548z, hsa-miR-549a-3p, hsa-miR-550a-3-5p, hsa-miR-550a-5p, hsa-miR-552-3p, hsa-miR-556-3p, hsa-miR-556-5p, hsa-miR-557, hsa-miR-5582-3p, hsa-miR-5586-3p, hsa-miR-5589-5p, hsa-miR-559, hsa-miR-5690, hsa-miR-5692b, hsa-miR-5692c, hsa-miR-5694, hsa-miR-5695, hsa-miR-570-3p, hsa-miR-5703, hsa-miR-5706, hsa-miR-573, hsa-miR-578, hsa-miR-580-3p,
hsa-miR-580-5p, hsa-miR-583, hsa-miR-586, hsa-miR-588, hsa-miR-596, hsa-miR-599, hsa-miR-601, hsa-miR-605-3p, hsa-miR-605-5p, hsa-miR-6074, hsa-miR-6077, hsa-miR-6086, hsa-miR-6089, hsa-miR-610, hsa-miR-6124, hsa-miR-6125, hsa-miR-6126, hsa-miR-6128, hsa-miR-6131, hsa-miR-6132, hsa-miR-6134, hsa-miR-615-3p, hsa-miR-619-3p, hsa-miR-619-5p, hsa-miR-620,
hsa-miR-628-5p, hsa-miR-629-3p, hsa-miR-631, hsa-miR-641, hsa-miR-646, hsa-miR-649, hsa-miR-6499-3p, hsa-miR-650, hsa-miR-6500-3p, hsa-miR-6500-5p, hsa-miR-6502-5p, hsa-miR-6506-5p, hsa-miR-6507-3p, hsa-miR-6507-5p, hsa-miR-6508-3p, hsa-miR-6511a-5p, hsa-miR-6511b-5p, hsa-miR-6512-5p, hsa-miR-6513-5p, hsa-miR-6516-3p, hsa-miR-6516-5p, hsa-miR-653-3p, hsa-miR-655-3p, hsa-miR-655-5p, hsa-miR-659-5p,
hsa-miR-663a, hsa-miR-665, hsa-miR-668-3p, hsa-miR-670-3p, hsa-miR-671-5p, hsa-miR-6722-3p, hsa-miR-6740-5p, hsa-miR-6744-3p, hsa-miR-6751-3p, hsa-miR-6752-3p, hsa-miR-6755-3p, hsa-miR-6760-5p, hsa-miR-6762-5p, hsa-miR-6769a-3p, hsa-miR-6769b-3p, hsa-miR-6771-3p, hsa-miR-6778-5p, hsa-miR-6779-5p, hsa-miR-6780a-3p, hsa-miR-6780a-5p, hsa-miR-6785-5p, hsa-miR-6787-5p, hsa-miR-6788-5p, hsa-miR-6797-5p, hsa-miR-6799-5p,
hsa-miR-6801-3p, hsa-miR-6804-5p, hsa-miR-6808-5p, hsa-miR-6809-5p, hsa-miR-6810-3p, hsa-miR-6811-5p, hsa-miR-6825-5p, hsa-miR-6826-5p, hsa-miR-6836-5p, hsa-miR-6837-5p, hsa-miR-6838-5p, hsa-miR-6840-3p, hsa-miR-6841-3p, hsa-miR-6843-3p, hsa-miR-6845-5p, hsa-miR-6847-3p, hsa-miR-6848-3p, hsa-miR-6849-3p, hsa-miR-6851-5p, hsa-miR-6858-3p, hsa-miR-6859-5p, hsa-miR-6861-3p, hsa-miR-6862-5p, hsa-miR-6864-3p, hsa-miR-6874-5p,
hsa-miR-6878-3p, hsa-miR-6878-5p, hsa-miR-6880-5p, hsa-miR-6881-3p, hsa-miR-6882-3p, hsa-miR-6883-3p, hsa-miR-6883-5p, hsa-miR-6884-5p, hsa-miR-6888-5p, hsa-miR-6891-5p, hsa-miR-6893-3p, hsa-miR-6893-5p, hsa-miR-6894-5p, hsa-miR-7-5p, hsa-miR-7106-5p, hsa-miR-7111-3p, hsa-miR-7112-5p, hsa-miR-7113-5p, hsa-miR-7150, hsa-miR-7155-3p, hsa-miR-7157-5p, hsa-miR-7159-3p, hsa-miR-7160-5p, hsa-miR-7161-3p, hsa-miR-759,
hsa-miR-764, hsa-miR-765, hsa-miR-769-5p, hsa-miR-7703, hsa-miR-7847-3p, hsa-miR-7849-3p, hsa-miR-7850-5p, hsa-miR-7851-3p, hsa-miR-7855-5p, hsa-miR-7856-5p, hsa-miR-8054, hsa-miR-8056, hsa-miR-8069, hsa-miR-8073, hsa-miR-8075, hsa-miR-8077, hsa-miR-8083, hsa-miR-8084, hsa-miR-8485, hsa-miR-873-5p, hsa-miR-875-3p, hsa-miR-876-5p, hsa-miR-877-3p, hsa-miR-887-5p, hsa-miR-890,
hsa-miR-9-5p, hsa-miR-924, hsa-miR-92a-3p, hsa-miR-92b-3p, hsa-miR-93-3p, hsa-miR-93-5p, hsa-miR-935, hsa-miR-940, hsa-miR-95-3p, hsa-miR-98-5p
